Thermococcus celer Vu 13 = JCM 8558: curated Gene Ontology annotations
Source: UniProt-GOA
Evidence codes: IDA direct assay; ISS sequence or structural similarity

5'-3' RNA polymerase activity (molecular function, GO:0034062)
- rpo2 (DNA-directed RNA polymerase subunit Rpo2): enables, ISS

zinc ion binding (molecular function, GO:0008270)
- tfs (Transcription factor S): enables, IDA PMID:9634694

regulation of DNA-templated transcription (biological process, GO:0006355)
- tfs: involved in, ISS

cytoplasm (cellular component, GO:0005737)
- rpo2: located in, ISS
